Signature: Status epilepticus
Species: Mus musculus
Database: PTMsigDB
Category: disease-associated sites curated by PhosphoSitePlus

Proteins with sites that go up (3):
- Glul (glutamate-ammonia ligase): T301 up; PMID 31178690
- Kcnq2 (potassium voltage-gated channel, subfamily Q, member 2): S559 up; PMID 30146722
- Ywhaz (tyrosine 3-monooxygenase/tryptophan 5-monooxygenase activation protein, zeta polypeptide): S58 up; PMID 20813501

Proteins with sites that go down (2):
- Gabrb3 (GABRB3, gamma-aminobutyric acid type A receptor subunit beta 3): S432 down; S433 down; PMID 18184780
- Prkar2b (protein kinase, cAMP dependent regulatory, type II beta): S112 down; PMID 33649504

Proteins with sites that go both ways (1):
- Slc12a5 (solute carrier family 12, member 5): Y926 up; Y1109 up; PMID 20600929; S940 down; PMID 25733865
